Gene list: COMPLEX NEURODEVELOPMENTAL DISORDER
Species: Homo sapiens
Database: Enrichr library ClinVar 2025
Set type: genes associated with a disease
Resource: https://www.ncbi.nlm.nih.gov/clinvar/

Genes (28):
CHD8 MBD5 LSM1 CNOT3 TRRAP DPP6 CACNA1B NUDT2 SCN2A GRIN2B NLGN3 ALDH1B1 KCNQ2 AP2M1 GRIN2A DSCAM ANK2 SCN8A SHANK2 CHD1 KCNA2 SYNGAP1 DYRK1A NCKAP1 CDK8
CHAMP1 NRXN1 ADD3
